Decreased Response To Antigen MP:0020001
Mus musculus, Enrichr library MGI Mammalian Phenotype Level 4 2024

Set type: genes associated with a phenotype
Resource: http://www.informatics.jax.org/

Genes (15):
- Atm (ataxia telangiectasia mutated)
- Dck (deoxycytidine kinase)
- Dock2 (dedicator of cyto-kinesis 2)
- Jak3 (Janus kinase 3)
- Lepr (leptin receptor)
- Pik3cd (phosphatidylinositol-4,5-bisphosphate 3-kinase catalytic subunit delta)
- Ppp3cb (protein phosphatase 3, catalytic subunit, beta isoform)
- Prkcb (protein kinase C, beta)
- Rac2 (Rac family small GTPase 2)
- Rel (Rel proto-oncogene, NFKB subunit)
- Rorc (RAR-related orphan receptor gamma)
- Sell (selectin, lymphocyte)
- SLFN12
- Sppl2a (signal peptide peptidase like 2A)
- Traf3 (TNF receptor-associated factor 3)
